high density lipoprotein particle mediated signaling
Homo sapiens, Gene Ontology annotations

The series of molecular signals mediated by the detection of high density lipoprotein particle.

Identifier: GO:0055097
Synonyms: high density lipoprotein mediated signalling; high density lipoprotein particle mediated signal transduction; high density lipoprotein particle-mediated signaling
Parent terms: is a lipoprotein particle mediated signaling; part of cellular response to high density lipoprotein particle stimulus
Aspect: biological process
Evidence codes: IDA direct assay

Genes annotated directly (1):
- SCARB1 (scavenger receptor class B member 1): involved in, IDA PMID:11792700
